Set: MP:0002021 increased incidence of induced tumors
Species: Mus musculus
Database: Enrichr library MGI Mammalian Phenotype 2017
Set type: genes associated with a phenotype

Genes (19):
- Apc (APC, WNT signaling pathway regulator)
- Bub1 (BUB1, mitotic checkpoint serine/threonine kinase)
- Bub1b (BUB1B, mitotic checkpoint serine/threonine kinase)
- Cd226 (CD226 antigen)
- Cop1 (COP1, E3 ubiquitin ligase)
- Dmtf1 (cyclin D binding myb like transcription factor 1)
- Ercc6 (excision repair cross-complementing rodent repair deficiency, complementation group 6)
- Ifnar1 (interferon (alpha and beta) receptor 1)
- Ifnar2 (interferon (alpha and beta) receptor 2)
- Lyst (lysosomal trafficking regulator)
- Mad2l1 (MAD2 mitotic arrest deficient-like 1)
- Nfe2 (nuclear factor, erythroid derived 2)
- Polg (polymerase (DNA directed), gamma)
- Ptgs2 (prostaglandin-endoperoxide synthase 2)
- Rhob (ras homolog family member B)
- Tnfsf10 (tumor necrosis factor (ligand) superfamily, member 10)
- Blm (Bloom syndrome, RecQ like helicase)
- Wif1 (Wnt inhibitory factor 1)
- Xpa (xeroderma pigmentosum, complementation group A)
